Organism: Homo sapiens
Source: Gene Ontology annotations
Aspect: biological process
Evidence codes: IEA electronic annotation

Genes annotated directly (2):
- AVPR1A (arginine vasopressin receptor 1A): involved in, IEA
- SIPA1 (signal-induced proliferation-associated 1): involved in, IEA

GO term: cellular response to water deprivation
Any process that results in a change in state or activity of a cell (in terms of movement, secretion, enzyme production, gene expression, etc.) as a result of deprivation of water.
Identifier: GO:0042631
Synonyms: cellular response to drought
Parent terms: is a response to water deprivation; is a cellular response to stress; is a cellular response to water stimulus
